Organism: Xenopus tropicalis
Source: Gene Ontology annotations
Aspect: molecular function
Evidence codes: IBA biological aspect of ancestor

Genes annotated directly (1):
- rbp1 (retinol binding protein 1): enables, IBA

GO term: all-trans-retinol binding
Binding to all-trans-retinol.
Identifier: GO:1904768
Parent terms: is a retinol binding
